# NCIH1299

Organism: Homo sapiens
Source: Harmonizome dataset DepMap CRISPR Gene Dependency
Set type: cell line
Association: gene-cell line associations by sensitivity of cell line to gene knockdown
Measurement: relative cell proliferation

Large Cell Lung Carcinoma cell line (Cancer Dependency Map)

Genes (269):
TMEM91, RASGRP4, ZNF383, C19orf47, ZNF155, EID2, SLC7A6, RXRB, ZNF793, CYP2A6, GSK3A, MFAP4, NPHS1, LRFN3, CBLC, FFAR1, ZNF225, EML2, RYR1, IFNL3, ZNF569, LYPD5, ATP1A3, SMARCA2, EID2B,
ZNF527, CEACAM16, CEACAM5, OR5F1, SIRT2, ZNF226, LYPD3, PSG2, CXCR4, WDR62, SLC7A9, DMKN, ZMYM5, CEP89, TEX101, TPRN, MARK3, UPK1A, DUSP5, PLAUR, VDR, LRFN1, TSLIG3C, SCN1B, LGALS7B,
ZNF571, OR4K17, ARHGAP33, CHST8, YIF1B, CDH2, ACP7, IL17D, AFDN, PCDH1, BPIFB1, SLC5A10, U2AF1L4, CYP2A13, CEACAM21, ITGB6, TDRD6, MAP4K1, LLGL1, ZNF284, SEZ6L2, MARCHF7, IFT88, OR9Q1, NRAS,
FBXO27, APLP1, HPSE, GANC, PRR19, MAP2K3, ENTPD1, ZC3H6, MAG, FIMP1, CATSPERG, ZNF285, PRR14, GPR39, PROC, SULT1A2, SYNE4, ABCG2, RABAC1, CYP2A7, FXYD3, SPTBN4, ZNF792, PHF1, ZNF230,
MTX2, PAK4, ANKRD27, ZNF233, OR8H1, RTN2, C22orf31, ZNF568, GMFG, ADH6, DCUN1D1, GID4, FFAR2, DUSP6, MAP3K19, TUBA3C, EXOC4, PLEKHA3, CADM4, SIX5, OR6K3, ACOXL, SLC47A1, NELL2, HACE1,
EXOC3L2, DHRS7B, CMBL, NANOGNB, PPP1R14A, NCCRP1, ZNF222, SERTAD1, SPEF2, PRDX1, OR5B12, CCER2, EPB41L2, CXCL17, CCDC97, CTNNA1, HECW1, CACNB4, MFF, CD22, AKAP10, RGS17, IGFLR1, ETV2, IER2,
MMP24, MYLIP, SRRM4, PHLDB3, USP1, HLA-DQA2, YPEL3, THAP8, HNRNPUL1, PEX13, LUM, NOS1, PLEKHF1, ZNF622, LIMS2, ZNF227, EVPLL, SULT1C2, MTIF3, EGLN2, OR5J2, GPAT3, FBXO42, DLL3, KLC3,
RAD54L2, VANGL2, CCDC120, PRX, BLVRB, GAPDHS, ZNF566, ZFAND5, LSM14A, CCN1, KYNU, PPP1CC, TNFSF14, ZNF559, CRISP3, OR10H4, OR8U1, CCNP, ZFP30, HIPK4, BCKDK, CGN, LGALS4, NOX1, SREBF1,
WHR1, TPPP2, OR4N5, GLMN, WDR27, TRIP13, SLC44A4, FAM193A, WNT5A, FBXL19, PATL1, ACADM, SRRM5, ADIPOQ, KRTDAP, APOC4, PRPF40B, H2BC1, ALOX5AP, MBIP, MEPE, TET1, STAB1, TMEM147, SERPINI1,
CLIP3, WFIKKN2, INO80E, TANK, LYPD1, DUSP9, TUBA3E, PMVK, ARHGAP30, TGFB1, WDR88, HSD17B4, DDX19A, MIPEP, CDO1, SCTR, PFKFB4, CCDC142, C8A, LYSMD1, FCHO2, DNAJC24, OR4L1, DMRTC2, TMEFF2,
PPFIA1, TBC1D10B, ADH1A, STK10, ETHE1, ARHGEF38, LIN37, OR6N1, COMMD9, CAMK2D, FLII, RIPOR1, THAP6, GARIN6, ITGAD, PINLYP, TTBK2, NMNAT2, TMEM11

Link: https://depmap.org/portal/cell_line/ACH-000510
